microRNA set: ciliary inversin compartment (GO:0097543)
Species: Homo sapiens
Database: miEAA, GO Annotations indirect mature

microRNAs (54):
hsa-miR-6843-3p, hsa-miR-6878-3p, hsa-miR-3689e, hsa-miR-514a-3p, hsa-miR-3176, hsa-miR-4451, hsa-miR-3689a-5p, hsa-miR-190a-5p, hsa-miR-4781-3p, hsa-miR-4726-5p, hsa-miR-519d-5p, hsa-miR-588, hsa-miR-192-5p, hsa-miR-4755-3p, hsa-miR-6831-5p, hsa-miR-3927-3p, hsa-miR-8073, hsa-miR-574-5p, hsa-miR-6818-5p, hsa-miR-3689b-5p, hsa-miR-6724-5p, hsa-miR-4701-5p, hsa-miR-6508-3p, hsa-miR-3925-5p, hsa-miR-4648,
hsa-miR-215-5p, hsa-miR-92b-5p, hsa-miR-3922-3p, hsa-miR-519e-5p, hsa-miR-6757-3p, hsa-miR-3117-5p, hsa-miR-3124-3p, hsa-miR-548s, hsa-miR-3689f, hsa-miR-515-5p, hsa-miR-6131, hsa-miR-5695, hsa-miR-4435, hsa-miR-6832-5p, hsa-miR-6848-3p, hsa-miR-4640-5p, hsa-miR-190b-5p, hsa-miR-6744-3p, hsa-miR-3663-5p, hsa-miR-6773-5p, hsa-miR-514b-3p, hsa-miR-6867-5p, hsa-miR-3187-3p, hsa-miR-3121-5p, hsa-miR-3123,
hsa-miR-221-5p, hsa-miR-4757-5p, hsa-miR-511-3p, hsa-miR-3161
